GO term: RNA (guanine-N7)-methylation
Species: Macaca mulatta
Database: Gene Ontology annotations
Description: The addition of a methyl group to the N7 atom in the base portion of a guanine nucleotide residue in an RNA molecule.
Identifier: GO:0036265
Parent terms: is a RNA methylation
Child terms with annotated genes: rRNA (guanine-N7)-methylation (2); tRNA (guanine-N7)-methylation (2); RNA 5'-cap (guanine-N7)-methylation (2)
Aspect: biological process
Evidence codes: IBA biological aspect of ancestor; IEA electronic annotation

Genes annotated directly (2):
- WDR4 (WD repeat domain 4): involved in, IEA
- METTL1 (methyltransferase 1, tRNA methylguanosine): involved in, IBA; IEA

Further genes annotated to more specific terms (4):
BUD23, RAMAC, RNMT, TRMT112
